# ZBTB37 (zinc finger and BTB domain containing 37)

Organism: Homo sapiens
Source: ChEA3 tissue library, endocrine glands
Content: genes co-expressed with the factor in samples of this tissue

Co-expressed genes (300):
HACE1, PUS7L, APOL4, TTC34, PPIP5K2, SHISA9, HEATR5B, AC009237.8, ANKRD36, FANCC, WDPCP, HUWE1, NAPG, TPP2, MTMR10, KLF8, ACSM2B, NPHP3, TJP1, MYO9A, EIF2AK2, IRAK1BP1, THADA, HELB, MIDEAS,
EFHC1, SSH2, VPS13C, NOL9, PURA, TNRC6B, POU5F2, GPR137C, ADAM22, CATSPERB, ALG11, GSG1, EIF4BP2, SHANK2, NOPCHAP1, INTU, FAM227B, SMAD2, CHD7, RP11-603K19.1, DDX50P1, FRK, ZNF880, PBRM1, FTO,
BIRC6, CDKAL1, PLPPR4, CLN5, ZNF8, AC003989.4, CEP112, RP11-465I4.3, ERVW-1, NPHS2, RPL12P7, BLTP1, CDYL, HERC1, ABCA6, C1orf146, B4GALNT2, AC005077.7, AC005740.3, NCF4, CFAP206, RPL31P50, RPL12P26, ATP1B1P1, EHMT1,
KHDC1, UGT1A1, ELK4, RP11-510I6.2, HCN1, MALRD1, ZNF471, ISLR2, ADAM3A, KIAA0825, RP11-124L9.2, MYCBP2, PPP1R8P1, ATP8B5P, NR2E1, FAM228B, FBXW2, SBF2, KATNIP, PLAC9, ZNF540, YBX1P3, FAR2P3, UBE2CP1, PRR7,
CFLAR, DENND4A, ZNF737, RREB1, SZT2, CEP192, USP34, NPM3, CLDN20, SHPRH, TRIM39, RPL7P9, RICTOR, ZNF33A, IFNK, ATM, HECW2, SLC8B1, LCLAT1, TIGD1, DDHD1, STRN, RP11-289A15.1, CPLANE1, CLSPN,
ALMS1, FBXO15, ING2, FBXW12, ZDBF2, NALCN, PARP11, CCDC125, BRWD1, ZBTB20, HECTD1, RPP21, MON2, PTPN4, ZC3H11D, ZNF260, EEF2K, PACS2, MTR, TAF1, FAM86DP, TRIM4, TBC1D24, CDKL5, NAGK,
DMXL1, WDR59, SLMAP, KIAA1210, CHD9, ZNF814, NSD1, DNHD1, AC003989.3, UTRN, NBEAL1, ATRX, NDUFA3P2, OPHN1, VPS13D, ZNF587, RP11-317B17.4, CTD-2553L13.7, MDN1, BST1, ACOXL, CIBAR1P2, RPAP2, GALNTL5, SETX,
RP11-712B9.6, SYNE2, PCM1, DDX10P1, SPECC1L-ADORA2A, ALPK1, SNRPGP18, BCORP1, VPS13A, SOCS7, FAM27E3, ZC3H12D, NCOR1, PAPOLG, PHB1P2, MS4A7, AARS2, OTUD4P1, SLIRP-OT1, LAMB1, MGA, RALGAPA2, RABGAP1L, TECRP1, ATP9B,
DENND3, ZNF507, PDSS2, TRMT2B, ZNF500, FCRL5, HECTD4, EIF3EP2, CHD6, ARID1B, N4BP2, TMEM119, TASOR, AC007000.10, KLRD1, GPATCH11, THAP9, FCN1, PCDHGA5, RALGAPA1, NFIA, BDP1, GCSHP5, RP11-646D13.1, ADGB,
COX5BP3, ARFRP1, TBL1XR1, CCL15, ANKRD30BL, RANBP2, EIF4B, RP11-848G14.5, PLPPR2, RP11-320P11.1, SLC2A3P4, RPS26P21, ADAM32, RP11-169L17.3, CD27, RAB11FIP1P1, DICER1, FAT4, HLA-DPB2, NDUFB4P6, RP11-805L22.2, ZYG11B, ZNF268, KIAA1328, AP000769.1,
RP11-162G10.1, CYP51A1P3, OR7A19P, ZNF91, RP11-95J11.1, UBR1, RPL17P17, RP3-388M5.8, RP11-220I1.4, PHB1P6, RP11-532F6.2, PIKFYVE, RP11-17E4.1, ZFYVE16, AC124312.1, AKAP13, AC007790.4, ZNF772, MIA3, CFAP69, UBE3D, DNM1P47, CTD-2275D10.2, RP11-98J23.1, CRYBG3,
AC104058.1, FER, RP4-620E11.4, HERC2, CTC-470E21.1, PHF3, ZNF621, MRPL57P8, FOXP2, TRPS1, CCDC7, MKRN5P, NRSN1, SPTLC3, CYSLTR1, NUP43, FRY, CSF3R, CTD-2339M3.1, MNS1, TNNT2, HTR1DP1, RP11-477L16.2, SENP6, RP1-179N16.3
